# otitis media

Organism: Mus musculus
Source: Rat Genome Database disease ontology annotations
Evidence codes: IAGP association of genotype and phenotype; IEP expression pattern; IGI genetic interaction; IMP mutant phenotype; ISO sequence orthology

A otitis which involves inflammation of the middle ear.

Genes annotated directly (74):
- A2m (alpha-2-macroglobulin): treatment, ISO PMID:2459981
- Ankrd11 (ankyrin repeat domain 11): ISO from ClinVar PMID:21782149
- Asxl3 (ASXL transcriptional regulator 3): ISO from ClinVar PMID:25741868
- Btc (betacellulin, epidermal growth factor family member): ISO PMID:12148846
- C2 (complement C2): IMP PMID:20065024
- C3 (complement component 3): IEP PMID:21502587
- Cat (catalase): treatment, ISO PMID:22173336
- Cdhr3 (cadherin-related family member 3): IEP PMID:34322716; ISO from ClinVar PMID:25741868
- Cfb (complement factor B): IMP PMID:20065024
- Champ1 (chromosome alignment maintaining phosphoprotein 1): ISO from ClinVar PMID:25741868
- Crp (C-reactive protein, pentraxin-related): treatment, ISO PMID:7724300
- Csnk2a1 (casein kinase 2, alpha 1 polypeptide): ISO from ClinVar PMID:11574463
- Ctsb (cathepsin B): ISO PMID:15179208
- Ctsk (cathepsin K): ISO PMID:15179208
- Ctsl (cathepsin L): ISO PMID:15179208
- Cx3cr1 (C-X3-C motif chemokine receptor 1): susceptibility, ISO PMID:24718616
- Cxcl15 (C-X-C motif chemokine ligand 15): ISO PMID:10085040
- Cysltr2 (cysteinyl leukotriene receptor 2): ISO PMID:20433028
- Defb1 (defensin beta 1): ISO PMID:22072973
- Dkc1 (dyskeratosis congenita 1, dyskerin): ISO from ClinVar PMID:25741868
- Dusp1 (dual specificity phosphatase 1): treatment, IEP PMID:22610099
- Dyrk1a (dual-specificity tyrosine phosphorylation regulated kinase 1a): ISO from ClinVar PMID:25741868
- Eda (ectodysplasin-A): IMP PMID:31028034
- Edar (ectodysplasin-A receptor): treatment, IMP PMID:31028034
- Edaradd (EDAR associated via death domain): ISO PMID:31028034
- Foxp1 (forkhead box P1): ISO from ClinVar PMID:25741868
- Grin2b (glutamate receptor, ionotropic, NMDA2B (epsilon 2)): ISO from ClinVar PMID:25741868
- Hivep2 (human immunodeficiency virus type I enhancer binding protein 2): ISO from ClinVar PMID:25741868
- Icam1 (intercellular adhesion molecule 1): ISO PMID:20926702
- Ifih1 (interferon induced with helicase C domain 1): ISO from ClinVar PMID:25741868
- Ifng (interferon gamma): IMP PMID:16730398; ISO PMID:18266836
- Il10 (interleukin 10): IMP PMID:18771082; ISO PMID:14500471; ISO PMID:18524391; 2 more | susceptibility, ISO PMID:17908769
- Il17a (interleukin 17A): severity, IMP PMID:24664502
- Il1a (interleukin 1 alpha): ISO PMID:18524391
- Il1b (interleukin 1 beta): ISO PMID:22173336
- Il2 (interleukin 2): disease progression, IEP PMID:7769948
- Il6 (interleukin 6): IEP PMID:21271590; ISO PMID:11165648 | susceptibility, ISO PMID:17908769
- Lrba (LPS-responsive beige-like anchor): ISO from ClinVar PMID:25741868
- Lta4h (leukotriene A4 hydrolase): ISO PMID:20433028
- Ltb4r1 (leukotriene B4 receptor 1): ISO PMID:20433028
- Ltc4s (leukotriene C4 synthase): ISO PMID:20433028
- Mbl2 (mannose-binding lectin (protein C) 2): ISO PMID:16750996
- Mecom (MDS1 and EVI1 complex locus): IAGP from MouseDO; IMP PMID:26611891
- Med13l (mediator complex subunit 13-like): ISO from ClinVar PMID:25741868
- Mrtfb (myocardin related transcription factor B): ISO from ClinVar PMID:25741868
- Mtor (mechanistic target of rapamycin kinase): ISO from ClinVar PMID:23636326
- Muc1 (mucin 1, transmembrane): ISO PMID:11576628
- Muc17 (mucin 17, cell surface associated): ISO PMID:11576628
- Muc4 (mucin 4): ISO PMID:11576628; ISO PMID:14690056
- Muc5ac (mucin 5, subtypes A and C, tracheobronchial/gastric): IGI PMID:22539951; ISO PMID:11425202
- Muc5b (mucin 5, subtype B, tracheobronchial): IGI PMID:22539951; ISO PMID:14690056
- Nos2 (nitric oxide synthase 2, inducible): ISO PMID:18524391
- Osmr (oncostatin M receptor): ISO from ClinVar PMID:25741868
- Otog (otogelin): ISO from ClinVar PMID:25741868
- Pak3 (p21 (RAC1) activated kinase 3): ISO from ClinVar PMID:25741868
- Pla2g6 (phospholipase A2, group VI): ISO from ClinVar PMID:25741868
- Plau (plasminogen activator, urokinase): treatment, ISO PMID:2473673
- Plg (plasminogen): ISO from ClinVar PMID:15269832
- Pth (parathyroid hormone): ISO PMID:23543299
- Rela (Rela proto-oncogene, NFKB subunit): ISO PMID:24690988
- Scgb1a1 (secretoglobin, family 1A, member 1): ISO PMID:15799573
- Scn2a (sodium channel, voltage-gated, type II, alpha): ISO from ClinVar PMID:12620097
- Scn2b (sodium channel, voltage-gated, type II, beta): ISO PMID:12206256
- Setbp1 (SET binding protein 1): ISO from ClinVar PMID:20436468
- Slc2a1 (solute carrier family 2 (facilitated glucose transporter), member 1): ISO from ClinVar PMID:10980529
- Slpi (secretory leukocyte peptidase inhibitor): ISO from ClinVar PMID:32709676
- Smad6 (SMAD family member 6): ISO from ClinVar PMID:25741868
- Spink5 (serine peptidase inhibitor, Kazal type 5): ISO from ClinVar PMID:11511292
- Stxbp1 (syntaxin binding protein 1): ISO from ClinVar PMID:18414213
- Syncrip (synaptotagmin binding, cytoplasmic RNA interacting protein): ISO from ClinVar PMID:25741868
- Tlr2 (toll-like receptor 2): IMP PMID:19414550; IMP PMID:19586996; ISO PMID:23380629; 1 more
- Tlr4 (toll-like receptor 4): IMP PMID:19586996; ISO PMID:23380629; ISO PMID:24690988
- Tnf (tumor necrosis factor): IEP PMID:21818352; ISO PMID:18524391; ISO PMID:22173336
- Vegfa (vascular endothelial growth factor A): IEP PMID:21271590; IEP PMID:22104377

Genes annotated directly: IAGP from MouseDO (20):
Eya4, Fgfr1, Naglu, Trp73, Lmna, E2f4, Dnah5, Nisch, Tgif1, Rpl38, Fbxo11, Idua, Tbx1, Bpifa1, Enpp1, Sh3pxd2b, Nf2, Phex, Sall4, Cby1

Genes annotated directly: ISO from ClinVar (4):
- Ppp2r5d (protein phosphatase 2, regulatory subunit B', delta)
- Adnp (activity-dependent neuroprotective protein)
- Scn8a (sodium channel, voltage-gated, type VIII, alpha)
- Ptchd1 (patched domain containing 1)

Further genes annotated to more specific terms (38):
Tlr7, Bmp6, Bmp1, Bmp8a, Bmp7, Dock8, Mmp3, Glb1, S100a9, Kdr, Col3a1, Ncf2, Dstn, Scnn1b, Fgf10, Alb, Il22, Nlrp12, Fgf6, Mapk8, Mmp2, Arpc4, Fgf3, Chd7, Ptafr,
Flt1, Scnn1a, Il4, Ltf, Oxgr1, Mmp9, Lcp1, Scnn1g, Il4ra, Gusb, Fn1, Bmp4, Cald1

Identifier: DOID:10754
Synonyms: A2ML1-RELATED CONDITION; COME/ROM; Middle Ear Inflammation; OMS
Parent terms: is a middle ear disease; is a Otitis
Child terms with annotated genes: mastoiditis (4); suppurative otitis media (5); Acute Otitis Media (28); Otitis Media with Effusion (24)
